Phenotype: esophageal inflammation
Species: Mus musculus
Database: Mouse Genome Informatics, Mammalian Phenotype annotations of single-gene genotypes
Description: local accumulation of fluid, plasma proteins and leukocytes in the esophagus
Identifier: MP:0003278
Synonyms: esophagitis; inflammation of esophagus; inflammation of oesophagus; oesophageal inflammation; oesophagitis
Parent terms: is a abnormal digestive system physiology; is a increased inflammatory response

Genes whose perturbation gives this phenotype (2):
- Sharpin (SHANK-associated RH domain interacting protein): Sharpin<cpdm>/Sharpin<cpdm> PMID:8774148
- Tnf (tumor necrosis factor): Tnf<em4Boui>/Tnf<+> PMID:33210082
